microRNA set: GUUCGCC
Species: Gallus gallus
Database: miEAA, miRBase Seed family mature

microRNAs (1):
- gga-miR-1621-3p
